Organism: Mus musculus
Source: Alliance of Genome Resources disease annotations
Evidence codes: IEA electronic annotation

Associated genes (2):
- Ctns (cystinosis, nephropathic): implicated via orthology, IEA based on ERS1 (Sce)
- Slc16a1 (solute carrier family 16 (monocarboxylic acid transporters), member 1): implicated via orthology, IEA based on SLC16A1 (Hsa)

Disease: familial hyperinsulinemic hypoglycemia 7
A hyperinsulinemic hypoglycemia characterized by autosomal dominant inheritance of postexercise hypoglycemia with marked hyperinsulinism that has material basis in mutation in the SLC16A1 gene on chromosome 1p13.2.
Identifier: DOID:0070214
Synonyms: EIHI; exercise-induced hyperinsulinemic hypoglycemia; exercise-induced hyperinsulinism; HHF7; hyperinsulinism due to monocarboxylate transporter 1 deficiency; hyperinsulinism due to SLC16A1 deficiency
Parent terms: is a autosomal dominant disease; is a hyperinsulinemic hypoglycemia
